# embryonic skeletal system development

Organism: Xenopus tropicalis
Source: Gene Ontology annotations
Aspect: biological process
Evidence codes: IBA biological aspect of ancestor; IEA electronic annotation; ISS sequence or structural similarity

The process, occurring during the embryonic phase, whose specific outcome is the progression of the skeleton over time, from its formation to the mature structure.

Genes annotated directly (3):
- ctdspl2 (CTD small phosphatase like 2): acts upstream of or within, ISS
- sulf2 (sulfatase 2): acts upstream of or within, IEA
- sulf1 (sulfatase 1): acts upstream of or within, IEA

Genes annotated directly: involved in, IBA (5):
- dlx1 (distal-less homeobox 1)
- dlx2 (distal-less homeobox 2)
- dlx3 (distal-less homeobox 3)
- dlx5 (distal-less homeobox 5)
- ucma (upper zone of growth plate and cartilage matrix associated)

Further genes annotated to more specific terms (19):
hoxb4 hoxd4 hoxd3 fuz hoxa4 hoxc3 hoxb9 nipbl hoxa3 pdgfra hoxd11 hoxc11 hoxc5 hoxd9 ventx2 hoxa9 hoxb3 rac1 hoxa11

Identifier: GO:0048706
Synonyms: embryonic skeletal development
Parent terms: is a skeletal system development; part of chordate embryonic development
Child terms with annotated genes: embryonic skeletal system morphogenesis (19); embryonic skeletal joint development (3)
